Organism: Xenopus tropicalis
Source: Gene Ontology annotations
Aspect: molecular function
Evidence codes: IBA biological aspect of ancestor

Genes annotated directly (1):
- xpc (xeroderma pigmentosum, complementation group C): enables, IBA

Further genes annotated to more specific terms (15):
msh4, rad51, rad51c, xrcc2, msh5, dmc1, msh6, mlh3, msh2, msh3, pms1, xrcc3, pms2, mlh1, rad51d

GO term: DNA damage sensor activity
A molecule that recognises toxic DNA structures, for example, double-strand breaks or collapsed replication forks, and initiates a signaling response.
Identifier: GO:0140612
Synonyms: DNA damage sensing activity
Parent terms: is a molecular sensor activity
Child terms with annotated genes: ATP-dependent DNA damage sensor activity (15)
